Cryptorchestia cavimana: curated Gene Ontology annotations
Source: UniProt-GOA
Evidence codes: IDA direct assay; NAS non-traceable author statement

developmental growth (biological process, GO:0048589)
- Q9XYT4 (Orchestin): involved in, IDA PMID:11772404

intracellular calcium ion homeostasis (biological process, GO:0006874)
- Q9XYT4: involved in, NAS PMID:11772404

response to hormone (biological process, GO:0009725)
- Q9XYT4: involved in, IDA PMID:11772404

shell calcification (biological process, GO:0031215)
- Q9XYT4: involved in, NAS PMID:12560077

basal part of cell (cellular component, GO:0045178)
- Q9XYT4: located in, IDA PMID:15099573

extracellular region (cellular component, GO:0005576)
- Q9XYT4: located in, IDA PMID:15099573

microvillus (cellular component, GO:0005902)
- Q9XYT4: located in, IDA PMID:15099573

calcium ion binding (molecular function, GO:0005509)
- Q9XYT4: enables, IDA PMID:12560077
